Phenotype: resistance to rapamycin
Species: Schizosaccharomyces pombe
Database: PomBase single-locus phenotype annotations
Description: An increased chemical resistance phenotype observed in the vegetative growth phase of the life cycle in which cells grow in the presence of a higher concentration of rapamycin than normal.
Identifier: FYPO:0000077
Synonyms: resistance to rapamycin during vegetative growth; resistant to rapamycin
Parent terms: is a increased resistance to chemical during vegetative growth

Genes whose perturbation gives this phenotype (397):
- SPOM_SPNCRNA.1039: SPNCRNA.1039+ (wild_type, Overexpression, cell growth assay) PMID:34984977
- tup11: tup11delta (deletion, cell growth assay) PMID:37787768
- bot1: bot1delta (deletion, cell viability assay) PMID:34984977
- ppr10: ppr10delta (deletion, cell growth assay) PMID:37787768
- rsa1: rsa1delta (deletion, cell growth assay) PMID:37787768
- cbp1: cbp1delta (deletion, cell growth assay) PMID:37787768
- cox16: cox16delta (deletion, cell growth assay) PMID:37787768
- hip4: hip4delta (deletion, cell growth assay) PMID:37787768
- naa20: naa20delta (deletion, cell growth assay) PMID:37787768
- rik1: rik1delta (deletion, cell growth assay) PMID:37787768
- maa1: maa1delta (deletion, cell growth assay) PMID:37787768
- ubr1: ubr1delta (deletion, cell growth assay) PMID:37787768
- SPOM_SPAC56E4.03: SPAC56E4.03delta (deletion, cell growth assay) PMID:37787768
- rok1: rok1delta (deletion, cell growth assay) PMID:37787768
- ade4: ade4delta (deletion, cell growth assay) PMID:37787768
- cox4 (cytochrome c oxidase subunit IV): cox4delta (deletion, cell growth assay) PMID:37787768
- coa2: coa2delta (deletion, cell growth assay) PMID:37787768
- loz1: loz1delta (deletion, cell growth assay) PMID:37787768
- mtq2: mtq2delta (deletion, cell growth assay) PMID:37787768
- prf1: prf1delta (deletion, cell growth assay) PMID:37787768
- meu34 (ubiquitin-protein ligase E3 Meu34): meu34delta (deletion, cell growth assay) PMID:37787768
- elp4: elp4delta (deletion, cell growth assay) PMID:37787768
- SPOM_SPBC776.06C: SPBC776.06cdelta (deletion, cell growth assay) PMID:37787768
- eca39 (branched chain amino acid aminotransferase Eca39): eca39delta (deletion, cell growth assay) PMID:37787768
- rps3001: rps3001delta (deletion, cell growth assay) PMID:37787768
- mmp2: mmp2delta (deletion, cell growth assay) PMID:37787768
- ade7: ade7delta (deletion, cell growth assay) PMID:37787768
- oca2: oca2delta (deletion, cell growth assay) PMID:20404084
- ogm4: ogm4delta (deletion, cell growth assay) PMID:37787768
- cid12: cid12delta (deletion, cell growth assay) PMID:37787768
- ppk38: ppk38delta (deletion, cell growth assay) PMID:37787768
- lys12: lys12delta (deletion, cell growth assay) PMID:37787768
- mrf1: mrf1delta (deletion, cell growth assay) PMID:37787768
- nbs1: nbs1delta (deletion, cell growth assay) PMID:37787768
- cph1: cph1delta (deletion, cell growth assay) PMID:37787768
- cwf12: cwf12delta (deletion, cell growth assay) PMID:37787768
- SPOM_SPCC663.18: SPCC663.18delta (deletion, cell growth assay) PMID:37787768
- dfg502: dfg502delta (deletion, cell viability assay) PMID:34984977
- cuf1: cuf1delta (deletion, cell growth assay) PMID:37787768
- kri1: kri1delta (deletion, cell growth assay) PMID:37787768
- met11: met11delta (deletion, cell growth assay) PMID:37787768
- tcg1: tcg1delta (deletion, cell growth assay) PMID:37787768
- lys1: lys1delta (deletion, cell growth assay) PMID:37787768
- mgr2: mgr2delta (deletion, cell growth assay) PMID:37787768
- cti1: cti1delta (deletion, cell growth assay) PMID:37787768
- vps35: vps35delta (deletion, cell growth assay) PMID:37787768
- mtx1: mtx1delta (deletion, cell growth assay) PMID:37787768
- spe1: spe1delta (deletion, cell growth assay) PMID:37787768
- snz1: snz1delta (deletion, cell growth assay) PMID:37787768
- SPOM_SPCC594.04C (steroid oxidoreductase superfamily protein): SPCC594.04cdelta (deletion, cell growth assay) PMID:37787768
- dad3: dad3delta (deletion, cell growth assay) PMID:37787768
- emr1: emr1delta (deletion, cell growth assay) PMID:37787768
- nse5 (Smc5-6 complex non-SMC subunit Nse5): nse5delta (deletion, cell growth assay) PMID:37787768
- set9: set9delta (deletion, cell viability assay) PMID:34984977
- ebs1: esl1delta (deletion, cell growth assay) PMID:37787768
- sds23: sds23delta (deletion, cell growth assay) PMID:37787768
- upf2: upf2delta (deletion, cell growth assay) PMID:37787768
- ppr3: ppr3delta (deletion, cell growth assay) PMID:37787768
- hem14: hem14delta (deletion, cell growth assay) PMID:37787768
- cit1: cit1delta (deletion, cell growth assay) PMID:37787768
- gcs1: gcs1delta (deletion, cell growth assay) PMID:37787768
- mss116: mss116delta (deletion, cell growth assay) PMID:37787768
- dss1 (proteasome regulatory particle lid subunit Dss1): dss1delta (deletion, cell growth assay) PMID:37787768
- tpp1: tpp1delta (deletion, cell viability assay) PMID:34984977; tpp1delta (deletion, cell growth assay) PMID:37787768
- rbd1: rbd1delta (deletion, cell growth assay) PMID:37787768
- pro1: pro1delta (deletion, cell growth assay) PMID:37787768
- lub1: lub1delta (deletion, cell growth assay) PMID:37787768
- mtd1: mtd1delta (deletion, cell growth assay) PMID:37787768
- dep1: dep1delta (deletion, cell growth assay) PMID:37787768
- ddb1: ddb1delta (deletion, cell growth assay) PMID:37787768
- coq12: coq12delta (deletion, cell growth assay) PMID:37787768
- SPOM_SPCC613.01: SPCC613.01delta (deletion, cell growth assay) PMID:37787768
- ura2: ura2delta (deletion, cell growth assay) PMID:37787768
- mdb1: mdb1delta (deletion, cell growth assay) PMID:37787768
- mhf2: mhf2delta (deletion, cell growth assay) PMID:37787768
- elp6: elp6delta (deletion, cell viability assay) PMID:34984977
- imp2: imp2delta (deletion, cell growth assay) PMID:37787768
- uap1: uap1delta (deletion, cell growth assay) PMID:37787768
- swd3: swd3delta (deletion, cell growth assay) PMID:37787768
- eap1: eap1delta (deletion, cell growth assay) PMID:37787768
- png1: png1delta (deletion, cell growth assay) PMID:37787768
- ath1: ath1delta (deletion, cell growth assay) PMID:37787768
- rhp14: rhp14delta (deletion, cell growth assay) PMID:37787768
- pfd4: pfd4delta (deletion, cell growth assay) PMID:37787768
- btf3: btf3delta (deletion, cell growth assay) PMID:37787768
- pet1: pet1delta (deletion, cell growth assay) PMID:37787768
- nrk1: nrk1delta (deletion, cell growth assay) PMID:37787768
- php3: php3delta (deletion, cell growth assay) PMID:37787768
- myo52: myo52delta (deletion, cell growth assay) PMID:37787768
- ssp2: ssp2delta (deletion, cell growth assay) PMID:37787768
- SPOM_SPAC8F11.08C (esterase/lipase): SPAC8F11.08cdelta (deletion, cell growth assay) PMID:37787768
- pmt3: pmt3delta (deletion, cell growth assay) PMID:37787768
- liz1: liz1delta (deletion, cell growth assay) PMID:37787768
- SPOM_SPBP23A10.17: SPBP23A10.17delta (deletion, cell growth assay) PMID:37787768
- fkh2: fkh2delta (deletion, cell growth assay) PMID:37787768
- rps1002: rps1002delta (deletion, cell growth assay) PMID:37787768
- eme1: eme1delta (deletion, cell growth assay) PMID:37787768
- rpl3202: rpl3202delta (deletion, cell viability assay) PMID:34984977
- thi4: thi4delta (deletion, cell growth assay) PMID:37787768
- atp17: atp17delta (deletion, cell growth assay) PMID:37787768
- bst1: bst1delta (deletion, cell growth assay) PMID:37787768
- hhp1 (serine/threonine protein kinase (CK1 family) Hhp1): hhp1delta (deletion, cell growth assay) PMID:37787768
- abo1: abo1delta (deletion, cell growth assay) PMID:37787768
- rpm2: rpm2delta (deletion, cell growth assay) PMID:37787768
- elp3: elp3delta (deletion, cell viability assay) PMID:34984977; elp3delta (deletion, cell growth assay) PMID:37787768
- pph3: pph3delta (deletion, cell growth assay) PMID:37787768
- ssu72: ssu72delta (deletion, cell growth assay) PMID:37787768
- ski3: ski3delta (deletion, cell growth assay) PMID:37787768
- cpc2: cpc2delta (deletion, cell growth assay) PMID:37787768
- SPOM_SPBC16A3.14: SPBC16A3.14delta (deletion, cell growth assay) PMID:37787768
- mmp1: mmp1delta (deletion, cell growth assay) PMID:37787768
- swd1: swd1delta (deletion, cell growth assay) PMID:37787768
- cwf14: cwf14delta (deletion, cell growth assay) PMID:37787768
- shm1: shm1delta (deletion, cell growth assay) PMID:37787768
- rep2: rep2delta (deletion, cell growth assay) PMID:37787768
- erp2: erp2delta (deletion, cell growth assay) PMID:37787768
- met1 (uroporphyrin methyltransferase): met1delta (deletion, cell growth assay) PMID:37787768
- ogm1 (ER membrane protein O-mannosyltransferase Ogm1): ogm1delta (deletion, cell growth assay) PMID:37787768
- ypt7: ypt7delta (deletion, cell growth assay) PMID:28656962
- SPOM_SPAC27E2.03C: ola1delta (deletion, cell viability assay) PMID:34984977; ola1delta (deletion, cell growth assay) PMID:37787768
- gpp74: gpp74delta (deletion, cell growth assay) PMID:37787768
- pof12: pof12delta (deletion, cell growth assay) PMID:37787768
- hrd1: hrd1delta (deletion, cell growth assay) PMID:37787768
- zrt1: zrt1delta (deletion, cell growth assay) PMID:37787768
- med6: med6delta (deletion, cell growth assay) PMID:37787768
- yta12: yta12delta (deletion, cell growth assay) PMID:37787768
- arb1: arb1delta (deletion, cell growth assay) PMID:37787768
- cha4: cha4delta (deletion, cell growth assay) PMID:20404084
- kap111: kap111delta (deletion, cell growth assay) PMID:37787768
- gpd1: gpd1delta (deletion, cell viability assay) PMID:34984977; gpd1delta (deletion, cell growth assay) PMID:37787768
- SPOM_SPCC1672.11C: SPCC1672.11cdelta (deletion, cell growth assay) PMID:37787768
- dph3: dph3delta (deletion, cell growth assay) PMID:37787768
- pef1: pef1delta (deletion, cell viability assay) PMID:34984977; pef1delta (deletion, cell growth assay) PMID:37787768
- met6: met6delta (deletion, cell growth assay) PMID:37787768
- npp106: npp106delta (deletion, cell growth assay) PMID:37787768
- ach1: ach1delta (deletion, cell growth assay) PMID:37787768
- spt6: spt6delta (deletion, cell growth assay) PMID:37787768
- meu29: meu29delta (deletion, cell growth assay) PMID:37787768
- nop16: nop16delta (deletion, cell growth assay) PMID:37787768
- par1: par1delta (deletion, cell viability assay) PMID:34984977
- SPOM_SPAC27E2.01: SPAC27E2.01delta (deletion, cell growth assay) PMID:37787768
- his6: his6delta (deletion, cell growth assay) PMID:37787768
- iec1: iec1delta (deletion, cell growth assay) PMID:37787768
- rqh1: rqh1delta (deletion, cell growth assay) PMID:37787768
- mrpl1: mrpl1delta (deletion, cell viability assay) PMID:34984977
- dnt1 (nucleolar protein Dnt1): dnt1delta (deletion, cell growth assay) PMID:37787768
- ago1: ago1delta (deletion, cell growth assay) PMID:20404084
- rpl1101: rpl1101delta (deletion, cell growth assay) PMID:37787768
- isu1: isu1delta (deletion, cell growth assay) PMID:37787768
- alg3: alg3delta (deletion, cell growth assay) PMID:37787768
- dbr1: dbr1delta (deletion, cell growth assay) PMID:37787768
- alp7: alp7delta (deletion, cell growth assay) PMID:37787768
- cay1: cay1delta (deletion, cell growth assay) PMID:37787768
- atp12: atp12delta (deletion, cell growth assay) PMID:37787768
- apl4: apl4delta (deletion, cell growth assay) PMID:37787768
- pgl1: pgl1delta (deletion, cell growth assay) PMID:37787768
- eft202: eft202delta (deletion, cell growth assay) PMID:37787768
- SPOM_SPNCRNA.1165: SPNCRNA.1165+ (wild_type, Overexpression, cell growth assay) PMID:34984977
- leu2: leu2delta (deletion, cell growth assay) PMID:37787768
- rps502: rps502delta (deletion, cell growth assay) PMID:37787768
- vps41: vps41delta (deletion, cell growth assay) PMID:37787768
- egd2: egd2delta (deletion, cell growth assay) PMID:37787768
- rgs1 (G-protein-signaling regulator Rgs1): rgs1delta (deletion, cell growth assay) PMID:37787768
- ncRNA.1343: ncRNA-1343delta (deletion, cell viability assay) PMID:34984977
- rps1502: rps1502delta (deletion, cell viability assay) PMID:34984977
- mrpl50: mrpl50delta (deletion, cell growth assay) PMID:37787768
- wis1: wis1delta (deletion, cell viability assay) PMID:34984977; wis1delta (deletion, cell growth assay) PMID:37787768
- cys2: cys2delta (deletion, cell growth assay) PMID:37787768
- tif310: tif310delta (deletion, cell viability assay) PMID:34984977
- SPOM_SPNCRNA.989: SPNCRNA.989delta (deletion, cell viability assay) PMID:34984977
- rsv1: rsv1delta (deletion, cell growth assay) PMID:37787768
- met8: met8delta (deletion, cell growth assay) PMID:37787768
- pcc1: pcc1delta (deletion, cell growth assay) PMID:37787768
- ept1: ept1delta (deletion, cell growth assay) PMID:37787768
- tho5: tho5delta (deletion, cell growth assay) PMID:37787768
- duo1: duo1delta (deletion, cell growth assay) PMID:37787768
- new20: new20delta (deletion, cell growth assay) PMID:37787768
- abp2: abp2delta (deletion, cell growth assay) PMID:37787768
- new25: new25delta (deletion, cell growth assay) PMID:37787768
- lsm1: lsm1delta (deletion, cell growth assay) PMID:37787768
- emc6: emc6delta (deletion, cell growth assay) PMID:37787768
- sir1: sir1delta (deletion, cell growth assay) PMID:37787768
- ies6: ies6delta (deletion, cell growth assay) PMID:37787768
- sdc1: sdc1delta (deletion, cell growth assay) PMID:37787768
- pfd6: pfd6delta (deletion, cell growth assay) PMID:37787768
- cti6: cti6delta (deletion, cell growth assay) PMID:37787768
- deg1: deg1delta (deletion, cell growth assay) PMID:37787768
- atp16: atp16delta (deletion, cell growth assay) PMID:37787768
- pus7: pus7delta (deletion, cell growth assay) PMID:37787768
- met3: met3delta (deletion, cell growth assay) PMID:37787768
- fim1: fim1delta (deletion, cell growth assay) PMID:37787768
- shd1 (Sla1 family protein Shd1): shd1delta (deletion, cell viability assay) PMID:34984977
- atg101: atg101delta (deletion, cell growth assay) PMID:37787768
- ctr6: ctr6delta (deletion, cell growth assay) PMID:37787768
- tor1: tor1delta (deletion, cell viability assay) PMID:34984977; tor1delta (deletion, cell growth assay) PMID:37787768
- adh1: adh1delta (deletion, cell viability assay) PMID:34984977; adh1delta (deletion, cell growth assay) PMID:37787768
- pdc2: pdc2delta (deletion, cell growth assay) PMID:37787768
- lon1: lon1delta (deletion, cell growth assay) PMID:37787768
- med18: med18delta (deletion, cell growth assay) PMID:37787768
- SPOM_SPBC16H5.08C: SPBC16H5.08cdelta (deletion, cell growth assay) PMID:37787768
- utp502: utp502delta (deletion, cell growth assay) PMID:37787768
- cmc2 (cytochrome c oxidase biogenesis protein cmc2): cmc1delta (deletion, cell growth assay) PMID:37787768
- SPOM_SPAC227.17C: rea1delta (deletion, cell viability assay) PMID:34984977
- atp4: atp4delta (deletion, cell growth assay) PMID:37787768
- rad3: rad3delta (deletion, cell growth assay) PMID:37787768
- rhp7: rhp7delta (deletion, cell growth assay) PMID:37787768
- rps2201: rps2201delta (deletion, cell growth assay) PMID:37787768
- leu3: leu3delta (deletion, cell growth assay) PMID:37787768
- SPOM_SPAC1805.14: SPAC1805.14delta (deletion, cell growth assay) PMID:37787768
- rpp103: rpp103delta (deletion, cell growth assay) PMID:37787768
- rpl1502: rpl1502delta (deletion, cell growth assay) PMID:37787768
- gmh5: gmh5delta (deletion, cell growth assay) PMID:37787768
- smd3: smd3delta (deletion, cell growth assay) PMID:37787768
- SPOM_SPBC17A3.06: SPBC17A3.06delta (deletion, cell growth assay) PMID:37787768
- vps11: vps11delta (deletion, cell growth assay) PMID:37787768
- SPOM_SPNCRNA.1130: SPNCRNA.1130+ (wild_type, Overexpression, cell growth assay) PMID:34984977
- mug15: mug15delta (deletion, cell growth assay) PMID:37787768
- trm5: trm5delta (deletion, cell growth assay) PMID:37787768
- mme1: mme1delta (deletion, cell growth assay) PMID:37787768
- mso1: mso1delta (deletion, cell growth assay) PMID:37787768
- tif308: tif308delta (deletion, cell viability assay) PMID:34984977
- grt1: grt1delta (deletion, cell growth assay) PMID:37787768
- tup12: tup12delta (deletion, cell growth assay) PMID:37787768
- thi1: thi1delta (deletion, cell growth assay) PMID:37787768
- ecm33: ecm33delta (deletion, cell growth assay) PMID:37787768
- mmb1: mmb1delta (deletion, cell growth assay) PMID:37787768
- rad31: rad31delta (deletion, cell growth assay) PMID:37787768
- ptc4 (mitochondrial serine/threonine protein phosphatase PP2C catalytic subunit Ptc4): ptc4delta (deletion, cell growth assay) PMID:37787768
- SPOM_SPAP27G11.14C: SPAP27G11.14cdelta (deletion, cell growth assay) PMID:37787768
- pabp: pabpdelta (deletion, cell growth assay) PMID:37787768
- hem3: hem3delta (deletion, cell growth assay) PMID:37787768
- mrs2: mrs2delta (deletion, cell growth assay) PMID:37787768
- pof3: pof3delta (deletion, cell growth assay) PMID:37787768
- ctp1: ctp1delta (deletion, cell growth assay) PMID:37787768
- tma23: tma23delta (deletion, cell growth assay) PMID:37787768
- kgd1: kgd1delta (deletion, cell viability assay) PMID:34984977
- cyc3: cyc3delta (deletion, cell growth assay) PMID:37787768
- rad26: rad26delta (deletion, cell growth assay) PMID:37787768
- caa1: caa1delta (deletion, cell growth assay) PMID:37787768
- ufd2: ufd2delta (deletion, cell growth assay) PMID:37787768
- dhm1 (ankyrin repeat-containing protein): dhm1delta (deletion, cell growth assay) PMID:37787768
- meu22: meu22delta (deletion, cell growth assay) PMID:37787768
- hrp3: hrp3delta (deletion, cell growth assay) PMID:37787768
- sbh1: sbh1delta (deletion, cell growth assay) PMID:37787768
- wbp4: wbp4delta (deletion, cell growth assay) PMID:37787768
- yar1: yar1delta (deletion, cell growth assay) PMID:37787768
- cul4: cul4delta (deletion, cell growth assay) PMID:37787768
- set1: set1delta (deletion, cell growth assay) PMID:37787768
- mre11: mre11delta (deletion, cell growth assay) PMID:37787768
- dbl2: dbl2delta (deletion, cell viability assay) PMID:34984977
- ssr4: ssr4delta (deletion, cell growth assay) PMID:37787768
- jac1: jac1delta (deletion, cell growth assay) PMID:37787768
- fkh1: fkh1delta (deletion, cell growth assay) PMID:37787768
- vps901: vps901delta (deletion, cell growth assay) PMID:37787768
- imp1 (importin alpha family nuclear import signal receptor adaptor Imp1): imp1delta (deletion, cell growth assay) PMID:37787768
- his5: his5delta (deletion, cell growth assay) PMID:37787768
- inv1: inv1delta (deletion, cell growth assay) PMID:37787768
- vas2: vas2delta (deletion, cell growth assay) PMID:37787768
- spe2 (adenosylmethionine decarboxylase Spe2): spe2delta (deletion, cell growth assay) PMID:37787768
- rpl502: rpl502delta (deletion, cell growth assay) PMID:37787768
- fft3: fft3delta (deletion, cell growth assay) PMID:37787768
- nab2: nab2delta (deletion, cell growth assay) PMID:37787768
- rsa3: rsa3delta (deletion, cell growth assay) PMID:37787768
- vps45: vps45delta (deletion, cell growth assay) PMID:37787768
- mug65: spo73delta (deletion, cell growth assay) PMID:37787768
- pfd3: pfd3delta (deletion, cell growth assay) PMID:37787768
- pfl8 (glycoprotein): pfl8delta (deletion, cell viability assay) PMID:34984977; pfl8delta (deletion, cell growth assay) PMID:37787768
- wis2: wis2delta (deletion, cell growth assay) PMID:37787768
- mid2: mid2delta (deletion, cell growth assay) PMID:37787768
- brl2: brl2delta (deletion, cell growth assay) PMID:37787768
- SPOM_SPNCRNA.965: SPNCRNA.965+ (wild_type, Overexpression, cell growth assay) PMID:34984977
- oct1: oct1delta (deletion, cell growth assay) PMID:37787768
- ada2: ada2delta (deletion, cell growth assay) PMID:37787768
- pht1 (histone H2A.Z-like protein Pht1): pht1delta (deletion, cell viability assay) PMID:34984977
- atf1: atf1delta (deletion, cell growth assay) PMID:37787768
- dad2: dad2delta (deletion, cell viability assay) PMID:34984977
- atp25: atp25delta (deletion, cell growth assay) PMID:37787768
- mpa1: mpa1delta (deletion, cell growth assay) PMID:37787768
- gpd2: gpd2delta (deletion, cell viability assay) PMID:34984977
- efr3: efr3delta (deletion, cell growth assay) PMID:37787768
- vps36: vps36delta (deletion, cell growth assay) PMID:37787768
- tah18: tah18delta (deletion, cell growth assay) PMID:37787768
- cho1: cho1delta (deletion, cell growth assay) PMID:37787768
- SPOM_SPAC22G7.03: SPAC22G7.03delta (deletion, cell growth assay) PMID:37787768
- rhp41: rhp41delta (deletion, cell growth assay) PMID:37787768
- rad55: rad55delta (deletion, cell growth assay) PMID:37787768
- gon7 (EKC/KEOPS complex subunit Gon7): gon7delta (deletion, cell growth assay) PMID:37787768
- tam6: dmo2delta (deletion, cell growth assay) PMID:37787768
- rcf2: rcf2delta (deletion, cell growth assay) PMID:37787768
- grn1: grn1delta (deletion, cell growth assay) PMID:37787768
- coq11: coq11delta (deletion, cell growth assay) PMID:37787768
- atp2: atp2delta (deletion, cell growth assay) PMID:37787768
- ght8: ght8delta (deletion, cell growth assay) PMID:37787768
- ade2: ade2delta (deletion, cell growth assay) PMID:37787768
- lys2 (homoaconitate hydratase Lys2): lys2delta (deletion, cell growth assay) PMID:37787768
- spf1: spf1delta (deletion, cell growth assay) PMID:37787768
- mim1: mim1delta (deletion, cell growth assay) PMID:37787768
- ubi1: ubi1delta (deletion, cell growth assay) PMID:37787768
- arp5: arp5delta (deletion, cell growth assay) PMID:37787768
- qcr2: qcr2delta (deletion, cell growth assay) PMID:37787768
- hus5: hus5delta (deletion, cell growth assay) PMID:37787768
- hit1: hit1delta (deletion, cell growth assay) PMID:37787768
- ckb1 (CK2 family regulatory subunit Ckb1): ckb1delta (deletion, cell growth assay) PMID:37787768
- sdu1: sdu1delta (deletion, cell growth assay) PMID:37787768
- coq7: coq7delta (deletion, cell growth assay) PMID:37787768
- spn4: spn4delta (deletion, cell growth assay) PMID:37787768
- sft2: sft2delta (deletion, cell growth assay) PMID:37787768
- mcs4: mcs4delta (deletion, cell growth assay) PMID:37787768
- res2: res2delta (deletion, cell growth assay) PMID:37787768
- sdo1: sdo1delta (deletion, cell growth assay) PMID:37787768
- git3: git3delta (deletion, cell viability assay) PMID:34984977
- alg14: alg14delta (deletion, cell growth assay) PMID:37787768
- hap2: hap2delta (deletion, cell growth assay) PMID:37787768
- dri1: dri1delta (deletion, cell viability assay) PMID:34984977
- mpc2: mpc2delta (deletion, cell growth assay) PMID:37787768
- rud3: rud3delta (deletion, cell growth assay) PMID:37787768
- SPOM_SPBC365.16: SPBC365.16delta (deletion, cell growth assay) PMID:37787768
- asp1: asp1delta (deletion, cell growth assay) PMID:37787768
- moe1: moe1delta (deletion, cell viability assay) PMID:34984977
- rhp23: rhp23delta (deletion, cell growth assay) PMID:37787768
- cys11: cys11delta (deletion, cell growth assay) PMID:37787768
- coa3: coa3delta (deletion, cell growth assay) PMID:37787768
- nus1: nus1delta (deletion, cell growth assay) PMID:37787768
- erd2: erd2delta (deletion, cell growth assay) PMID:37787768
- cap1: cap1delta (deletion, cell growth assay) PMID:37787768
- sec65: sec65delta (deletion, cell growth assay) PMID:37787768
- hip3: hip3delta (deletion, cell growth assay) PMID:37787768
- xan1: xan1delta (deletion, cell growth assay) PMID:37787768
- rtf1: rtf1delta (deletion, cell growth assay) PMID:37787768
- ryh1 (Rab family GTPase Ryh1): ryh1delta (deletion, cell growth assay) PMID:37787768
- SPOM_SPAP27G11.12: hid3delta (deletion, cell viability assay) PMID:34984977
- ccq1 (shelterin complex HEAT repeat subunit Ccq1): ccq1delta (deletion, cell growth assay) PMID:37787768
- mtf2 (translation protein): mtf2delta (deletion, cell growth assay) PMID:37787768
- swd22: swd22delta (deletion, cell growth assay) PMID:37787768
- rpl39: rpl39delta (deletion, cell growth assay) PMID:37787768
- hsr1 (DNA-binding transcription factor Hsr1): hsr1delta (deletion, cell growth assay) PMID:37787768
- atp10: atp10delta (deletion, cell growth assay) PMID:37787768
- ptr2: ptr2delta (deletion, cell growth assay) PMID:34805795
- gem1: gem1delta (deletion, cell growth assay) PMID:37787768
- mce1: mce1delta (deletion, cell growth assay) PMID:37787768
- rsc1: rsc1delta (deletion, cell growth assay) PMID:37787768
- puf5: puf5delta (deletion, cell growth assay) PMID:37787768
- ade3: ade3delta (deletion, cell growth assay) PMID:34805795
- air1: air1delta (deletion, cell growth assay) PMID:37787768
- etr1: etr1delta (deletion, cell growth assay) PMID:37787768
- leu5: leu5delta (deletion, cell growth assay) PMID:37787768
- asc1: asc1delta (deletion, cell growth assay) PMID:37787768
- pka1: pka1delta (deletion, cell viability assay) PMID:34984977
- ubp15: ubp15delta (deletion, cell growth assay) PMID:37787768
- thi201: thi201delta (deletion, cell growth assay) PMID:37787768
- SPOM_SPNCRNA.941: SPNCRNA.941(145-922) (partial_nucleotide_deletion, Overexpression, cell growth assay) PMID:34984977
- nab3: nab3delta (deletion, cell growth assay) PMID:37787768
- ifh1: crf1delta (deletion, cell growth assay) PMID:37787768
- grx5: grx5delta (deletion, cell growth assay) PMID:37787768
- SPOM_SPBC18E5.10: SPBC18E5.10delta (deletion, cell viability assay) PMID:34984977
- emc1 (protein Emc1): emc1delta (deletion, cell growth assay) PMID:37787768
- spc2 (signal peptidase subunit Spc2): spc2delta (deletion, cell growth assay) PMID:37787768
- gcn20: gcn20delta (deletion, cell growth assay) PMID:37787768
- dia4: dia4delta (deletion, cell growth assay) PMID:37787768
- rga7: rga7delta (deletion, cell growth assay) PMID:37787768
- fio1: fio1delta (deletion, cell growth assay) PMID:37787768
- kti12: kti12delta (deletion, cell growth assay) PMID:37787768
- rad57: rad57delta (deletion, cell growth assay) PMID:37787768
- int6 (translation initiation factor): int6delta (deletion, cell viability assay) PMID:34984977; int6delta (deletion, cell growth assay) PMID:37787768
- elp1: elp1delta (deletion, cell viability assay) PMID:34984977
- ubp5: ubp5delta (deletion, cell growth assay) PMID:37787768
- nat2: nat2delta (deletion, cell growth assay) PMID:37787768
- ade10: ade10delta (deletion, cell growth assay) PMID:37787768
- put2: put2delta (deletion, cell growth assay) PMID:37787768
- ppr2: ppr2delta (deletion, cell growth assay) PMID:37787768
- dml1: dml1delta (deletion, cell growth assay) PMID:37787768
- ptc1: ptc1delta (deletion, cell growth assay) PMID:37787768
- rps2402: rps2402delta (deletion, cell viability assay) PMID:34984977
- rex1: rex1delta (deletion, cell growth assay) PMID:37787768
- pvg2: pvg2delta (deletion, cell growth assay) PMID:37787768
- arp8: arp8delta (deletion, cell growth assay) PMID:37787768
- yop1: yop1delta (deletion, cell growth assay) PMID:37787768
- pos5: pos5delta (deletion, cell growth assay) PMID:37787768
- ppr7: ppr7delta (deletion, cell growth assay) PMID:37787768
- fnp1: fnp1delta (deletion, cell growth assay) PMID:34805795
- hom6: hom6delta (deletion, cell growth assay) PMID:37787768
- upf3: upf3delta (deletion, cell growth assay) PMID:37787768
- sro7: sro7delta (deletion, cell growth assay) PMID:37787768
- alp31: alp31delta (deletion, cell growth assay) PMID:37787768
- omh6: omh6delta (deletion, cell growth assay) PMID:37787768
- erm1: erm1delta (deletion, cell viability assay) PMID:34984977; erm1delta (deletion, cell growth assay) PMID:37787768
- pep3: pep3delta (deletion, cell growth assay) PMID:37787768
- php5: php5delta (deletion, cell viability assay) PMID:34984977; php5delta (deletion, cell growth assay) PMID:37787768
- rps001: rps001delta (deletion, cell growth assay) PMID:37787768
- bhd1: bhd1delta (deletion, cell growth assay) PMID:34805795
- lip2: lip2delta (deletion, cell growth assay) PMID:37787768
- vps17: vps17delta (deletion, cell growth assay) PMID:37787768
- nur1: nur1delta (deletion, cell growth assay) PMID:37787768
- cdc73 (Cdc73 family RNA polymerase II accessory factor): cdc73delta (deletion, cell growth assay) PMID:37787768
- trm734: trm734delta (deletion, cell growth assay) PMID:37787768
- uba42: uba42delta (deletion, cell growth assay) PMID:37787768
- coq4: coq4delta (deletion, cell growth assay) PMID:37787768
